# increased histone H4-K8 acetylation during vegetative growth

Organism: Schizosaccharomyces pombe
Source: PomBase single-locus phenotype annotations

A cellular process phenotype observed in the vegetative growth phase of the life cycle in which acetylation of lysine at position 8 of histone H4 occurs to a greater extent than normal.

Genes whose perturbation gives this phenotype (2):
- alp13 (Clr6 histone deacetylase complex, chromodomain subunit Alp13/Eaf3): alp13delta (deletion, Western blot assay) PMID:12773392
- clr6 (class 1 histone deacetylase Clr6): clr6-1 (amino_acid_mutation, Not assayed or wild type, Western blot assay) PMID:12193658; clr6-1 (amino_acid_mutation, Not assayed or wild type, Western blot assay) PMID:11884604

Further genes annotated to more specific terms (9):
hat1, pcr1, hrp1, clr3, mcl1, clr4, atf1, spt6, pol1

Identifier: FYPO:0005308
Synonyms: increased histone H4K8 acetylation during vegetative growth
Parent terms: is a increased histone acetylation during vegetative growth
Child terms with annotated genes: increased histone H4-K8 acetylation at centromere outer repeat during vegetative growth (3); increased histone H4-K8 acetylation at centromere central core during vegetative growth (3); increased histone H4-K8 acetylation at subtelomeric heterochromatin during vegetative growth (1); increased histone H4-K8 acetylation at silent mating-type cassette during vegetative growth (2)
